Organism: Homo sapiens
Source: Probes & Drugs

Targets (7):
- HIF1A (hypoxia inducible factor 1 subunit alpha): biochemical pActivity 5.3
- RORC (RAR related orphan receptor C): biochemical pActivity 4.7
- TIMM23 (translocase of inner mitochondrial membrane 23): biochemical pActivity 5.26
- MAPT (microtubule associated protein tau): biochemical pActivity 5.03
- DGKG (diacylglycerol kinase gamma): biochemical pActivity 5.47
- TIMM10 (translocase of inner mitochondrial membrane 10): biochemical pActivity 4.9
- DGKA (diacylglycerol kinase alpha): biochemical pActivity 5.37; cellular pActivity 5.74

Compound: R59949
